Organism: Homo sapiens
Source: Enrichr library Virus-Host PPI P-HIPSTer 2020
Set type: human proteins that interact, or are predicted to interact, with a virus or viral protein
Resource: http://phipster.org/

Genes (15):
SRC, UBD, CMAS, RAD23B, CUL3, EGFR, STAT1, UBC, HLA-DMA, B2M, SQSTM1, ATM, STAT3, NMT1, GRB2

Gene list: Echovirus E27 VP4
